abnormal lens morphology
Rattus norvegicus, Rat Genome Database, Mammalian Phenotype annotations

any structural anomaly of the transparent structure of the eye responsible for focusing light rays

Identifier: MP:0001303
Parent terms: is a abnormal anterior eye segment morphology
Child terms with annotated genes: cataract (3); small lens (2); abnormal lens fiber morphology (2); abnormal lens capsule morphology (1); abnormal lens epithelium morphology (1); abnormal lens development (1)

Genes whose perturbation gives this phenotype (1):
- Cryba1 (crystallin, beta A1): PMID:26303524

Further genes annotated to more specific terms (4):
Cdkn1b, Gja3, Gja8, Gla
